# GABA receptor activity (GO:0016917)

Organism: Homo sapiens
Source: miEAA, GO Annotations indirect mature

microRNAs (47):
- hsa-miR-1238-5p
- hsa-miR-1250-3p
- hsa-miR-134-5p
- hsa-miR-141-5p
- hsa-miR-153-5p
- hsa-miR-3118
- hsa-miR-3120-5p
- hsa-miR-3164
- hsa-miR-335-3p
- hsa-miR-335-5p
- hsa-miR-3659
- hsa-miR-3679-3p
- hsa-miR-374a-3p
- hsa-miR-382-3p
- hsa-miR-3926
- hsa-miR-4443
- hsa-miR-4658
- hsa-miR-4698
- hsa-miR-4743-3p
- hsa-miR-4758-5p
- hsa-miR-4768-5p
- hsa-miR-4778-5p
- hsa-miR-511-3p
- hsa-miR-5197-5p
- hsa-miR-548s
- hsa-miR-574-5p
- hsa-miR-627-3p
- hsa-miR-6515-5p
- hsa-miR-6758-3p
- hsa-miR-6790-5p
- hsa-miR-6809-3p
- hsa-miR-6817-3p
- hsa-miR-6818-5p
- hsa-miR-6820-3p
- hsa-miR-6833-3p
- hsa-miR-6867-5p
- hsa-miR-6873-3p
- hsa-miR-6888-3p
- hsa-miR-6894-5p
- hsa-miR-7110-3p
- hsa-miR-7154-3p
- hsa-miR-765
- hsa-miR-766-5p
- hsa-miR-8063
- hsa-miR-8081
- hsa-miR-892a
- hsa-miR-943
